Organism: Xenopus laevis
Source: Xenbase phenotype annotations

Genes whose perturbation gives this phenotype (2):
- ptbp1.L (polypyrimidine tract binding protein 1 L homeolog): morpholino injection PMID:26546114
- ptbp1.S (polypyrimidine tract binding protein 1 S homeolog): morpholino injection PMID:26546114

Phenotype: abnormally increased number of goblet cell
The presence of an increased number of goblet cell.
Identifier: XPO:0130977
Synonyms: Extra goblet cell
